Organism: Drosophila melanogaster
Source: Alliance of Genome Resources curated wild-type expression

Genes expressed here (2):
- nub (nubbin): (embryonic stage, transcript expression) PMID:1881906
- Ser (Serrate): (embryonic stage, transcript expression) PMID:2125287

Structure: embryonic/larval hypopharynx
Roof of the embryonic-larval pharynx.
Identifier: FBbt:00001869
Synonyms: larval hypopharynx
Parent terms: is a hypopharynx; is a anterior ectoderm derivative; part of intercalary segment; part of embryonic/larval pharynx
